GO term: myeloid leukocyte activation
Species: Canis lupus familiaris
Database: Gene Ontology annotations
Description: A change in the morphology or behavior of a myeloid leukocyte resulting from exposure to an activating factor such as a cellular or soluble ligand.
Identifier: GO:0002274
Synonyms: myeloid leucocyte activation
Parent terms: is a leukocyte activation
Child terms with annotated genes: myeloid dendritic cell activation (9); myeloid cell activation involved in immune response (34); granulocyte activation (24); macrophage activation (23); monocyte activation (3); mast cell activation (12)
Aspect: biological process
Evidence codes: IEA electronic annotation

Genes annotated directly (1):
- TYROBP (transmembrane immune signaling adaptor TYROBP): involved in, IEA

Further genes annotated to more specific terms (67):
- F2RL1 (F2R like trypsin receptor 1)
- DOCK2 (dedicator of cytokinesis 2)
- ANXA1 (annexin A1)
- FCER1G (Fc epsilon receptor Ig)
- PLCG2 (phospholipase C gamma 2)
- KMT2E (lysine methyltransferase 2E (inactive))
- LBP (lipopolysaccharide binding protein)
- A0A8I3Q0X8
- TRAF3IP2 (TRAF3 interacting protein 2)
- LCP2 (lymphocyte cytosolic protein 2)
- CXCL8 (C-X-C motif chemokine ligand 8)
- SCN11A (sodium voltage-gated channel alpha subunit 11)
- CAMK4 (calcium/calmodulin dependent protein kinase IV)
- TLR4 (toll like receptor 4)
- CXCL10 (C-X-C motif chemokine ligand 10)
- PRKCD (protein kinase C delta)
- DHRS2 (dehydrogenase/reductase 2)
- NFKBIZ (NFKB inhibitor zeta)
- IL15 (interleukin 15)
- KIT (KIT proto-oncogene, receptor tyrosine kinase)
- PPBP (pro-platelet basic protein (chemokine (C-X-C motif) ligand 7))
- GNAI1 (G protein subunit alpha i1)
- SLAMF1 (signaling lymphocytic activation molecule family member 1)
- STXBP2 (syntaxin binding protein 2)
- DYSF (dysferlin)
- DNASE1L3 (deoxyribonuclease 1L3)
- GRP (gastrin releasing peptide)
- C1QA (complement C1q A chain)
- DCSTAMP (dendrocyte expressed seven transmembrane protein)
- CTSG (cathepsin G)
- IL13 (interleukin 13)
- BATF (basic leucine zipper ATF-like transcription factor)
- ANXA3 (annexin A3)
- RHOH (ras homolog family member H)
- IFNG (interferon gamma)
- DNASE1 (deoxyribonuclease 1)
- WNK4 (WNK lysine deficient protein kinase 4)
- GNAQ (G protein subunit alpha q)
- STK39 (serine/threonine kinase 39)
- CSF2 (colony stimulating factor 2)
- NR4A3 (nuclear receptor subfamily 4 group A member 3)
- SLC18A2 (solute carrier family 18 member A2)
- JAK2 (Janus kinase 2)
- CLU (clusterin)
- FCER2 (Fc epsilon receptor II)
- STXBP3 (syntaxin binding protein 3)
- TNF (tumor necrosis factor)
- GPR15LG (G protein-coupled receptor 15 ligand)
- KARS1 (lysyl-tRNA synthetase 1)
- IFI35 (interferon induced protein 35)
- ADAM10 (ADAM metallopeptidase domain 10)
- CRTC3 (CREB regulated transcription coactivator 3)
- CX3CR1 (C-X3-C motif chemokine receptor 1)
- PYCARD (PYD and CARD domain containing)
- PRG3 (proteoglycan 3, pro eosinophil major basic protein 2)
- CCL3 (chemokine (C-C motif) ligand 3)
- SBNO2 (strawberry notch homolog 2)
- SNAP23 (synaptosome associated protein 23)
- HAVCR2 (hepatitis A virus cellular receptor 2)
- A0A8I3MUT0
- LOC106557449 (alveolar macrophage chemotactic factor-like)
- NMI (N-myc and STAT interactor)
- BATF3 (basic leucine zipper ATF-like transcription factor 3)
- RAB44 (RAB44, member RAS oncogene family)
- CXCL13 (C-X-C motif chemokine ligand 13)
- C5AR1 (complement C5a receptor 1)
- SYK (spleen associated tyrosine kinase)
